Organism: Danio rerio
Source: FishEnrichr library GO Biological Process 2018
Set type: genes annotated to a Gene Ontology biological process

Genes (18):
- nrarpa (NOTCH regulated ankyrin repeat protein a)
- disc1 (DISC1 scaffold protein)
- med13b (mediator complex subunit 13b)
- plod3 (procollagen-lysine, 2-oxoglutarate 5-dioxygenase 3)
- pparda (peroxisome proliferator-activated receptor delta a)
- sema7a (semaphorin 7A (JohnMiltonHagen blood group))
- dla (deltaA)
- phactr4a (phosphatase and actin regulator 4a)
- fscn1a (fascin actin-bundling protein 1a)
- nrp2b (neuropilin 2b)
- tbx1 (T-box transcription factor 1)
- sh3pxd2aa (SH3 and PX domains 2Aa)
- sema4ga (sema domain, immunoglobulin domain (Ig), transmembrane domain (TM) and short cytoplasmic domain, (semaphorin) 4Ga)
- sema4gb (sema domain, immunoglobulin domain (Ig), transmembrane domain (TM) and short cytoplasmic domain, (semaphorin) 4Gb)
- ttc8 (tetratricopeptide repeat domain 8)
- nrp2a (neuropilin 2a)
- sf3b1 (splicing factor 3b, subunit 1)
- hif1ab (hypoxia inducible factor 1 subunit alpha b)

Gene list: phactr4b
